Jaundice
Homo sapiens, Human Phenotype Ontology gene annotations

Yellow pigmentation of the skin due to bilirubin, which in turn is the result of increased bilirubin concentration in the bloodstream.

Identifier: HP:0000952
Synonyms: Icterus; Yellow skin; Yellowing of the skin
Parent terms: is a Dermatological manifestations of systemic disorders; is a Cholestasis
Child terms with annotated genes: Intermittent jaundice (9); Prolonged neonatal jaundice (90)

Genes with this phenotype in their diseases (192):
- PFKM: glycogen storage disease VII (OMIM:232800, 2/3)
- IL2RG: T-B+NK- severe combined immunodeficiency due to gamma chain deficiency (ORPHA:276, very rare)
- CPOX: hereditary coproporphyria (OMIM:121300)
- EPB41: Hereditary elliptocytosis (ORPHA:288, occasional); elliptocytosis 1 (OMIM:611804)
- GLRX5: sideroblastic anemia 3 (OMIM:616860)
- ADAMTS13: congenital thrombotic thrombocytopenic purpura (OMIM:274150, 59/120)
- JAK2: Budd-Chiari syndrome (ORPHA:131, occasional)
- BAAT: bile acid conjugation defect 1 (OMIM:619232, 7/7)
- PEX10: Zellweger syndrome (ORPHA:912, very frequent)
- ABCD3: congenital bile acid synthesis defect 5 (OMIM:616278, 1/1)
- PEX14: peroxisome biogenesis disorder 13A (Zellweger) (OMIM:614887, 1/1); Zellweger syndrome (ORPHA:912, very frequent)
- MED12: cholestasis-pigmentary retinopathy-cleft palate syndrome (OMIM:301068, 4/4)
- ABCC2: Dubin-Johnson syndrome (ORPHA:234, very frequent); Dubin-Johnson syndrome (OMIM:237500)
- IRF5: Primary biliary cholangitis (ORPHA:186, frequent)
- HBG2: cyanosis, transient neonatal (OMIM:613977, occasional)
- IFT56: biliary, renal, neurologic, and skeletal syndrome (OMIM:619534, 7/7)
- PEX12: Zellweger syndrome (ORPHA:912, very frequent)
- PEX11B: Zellweger syndrome (ORPHA:912, very frequent)
- RHCE: Rh deficiency syndrome (ORPHA:71275, occasional)
- CA5A: hyperammonemic encephalopathy due to carbonic anhydrase VA deficiency (OMIM:615751, 1/4)
- OPLAH: 5-oxoprolinase deficiency (ORPHA:33572, occasional)
- SLCO1B3 (solute carrier organic anion transporter family member 1B3): Hereditary Hyperbilirubinemia (OMIM:237450); Rotor syndrome (ORPHA:3111, very frequent)
- PEX16: peroxisome biogenesis disorder 8A (Zellweger) (OMIM:614876); Zellweger syndrome (ORPHA:912, very frequent)
- PRSS1: Autosomal dominant hereditary chronic pancreatitis (ORPHA:676, occasional)
- GYPC: Hereditary elliptocytosis (ORPHA:288, occasional)
- SLC30A10: Cirrhosis-dystonia-polycythemia-hypermanganesemia syndrome (ORPHA:309854, occasional)
- DCDC2: isolated neonatal sclerosing cholangitis (OMIM:617394, 7/7)
- ALDOA: glycogen storage disease due to aldolase A deficiency (OMIM:611881, 1/1)
- LYST (lysosomal trafficking regulator): Chédiak-Higashi syndrome (ORPHA:167, occasional); Chediak-Higashi syndrome (OMIM:214500)
- HBB: sickle cell disease (OMIM:603903); Sickle cell anemia (ORPHA:232, frequent); Beta-thalassemia major (ORPHA:231214, occasional); 2 more
- IL12A: Primary biliary cholangitis (ORPHA:186, frequent)
- CASR: Autosomal dominant hereditary chronic pancreatitis (ORPHA:676, occasional)
- PTCRA: immunodeficiency 126, susceptibility to (OMIM:620931, 1/1)
- PEX26: peroxisome biogenesis disorder 7A (Zellweger) (OMIM:614872, 1/1); Zellweger syndrome (ORPHA:912, very frequent)
- HSD3B7: Congenital bile acid synthesis defect type 1 (ORPHA:79301, very frequent); congenital bile acid synthesis defect 1 (OMIM:607765, 7/13)
- UGT1A1: Gilbert syndrome (OMIM:143500); Hyperbilirubinemia, Transient Familial Neonatal (OMIM:237900); Crigler-Najjar syndrome type 2 (OMIM:606785, 7/7); 1 more
- IER3IP1: microcephaly, epilepsy, and diabetes syndrome 1 (OMIM:614231)
- MYO5B: cholestasis, progressive familial intrahepatic, 10 (OMIM:619868, 4/5)
- TRPV6: Autosomal dominant hereditary chronic pancreatitis (ORPHA:676, occasional)
- EPB42 (erythrocyte membrane protein band 4.2): Hereditary spherocytosis (ORPHA:822, frequent); hereditary spherocytosis type 5 (OMIM:612690, 1/1)
- NBAS: infantile liver failure syndrome 2 (OMIM:616483)
- PIGA (phosphatidylinositol glycan anchor biosynthesis class A): Paroxysmal nocturnal hemoglobinuria (ORPHA:447, occasional)
- PTPN3: Cholangiocarcinoma (ORPHA:70567, very frequent)
- ALDOB: hereditary fructose intolerance (OMIM:229600); Hereditary fructose intolerance (ORPHA:469, occasional)
- BRCA1: Cholangiocarcinoma (ORPHA:70567, very frequent); Familial pancreatic carcinoma (ORPHA:1333, frequent)
- SPTBN1: developmental delay, impaired speech, and behavioral abnormalities (OMIM:619475, 2/29)
- CTRC: Tropical pancreatitis (ORPHA:103918, occasional); Autosomal dominant hereditary chronic pancreatitis (ORPHA:676, occasional)
- ZFYVE19: cholestasis, progressive familial intrahepatic, 9 (OMIM:619849, 3/9)
- PEX5: peroxisome biogenesis disorder 2A (Zellweger) (OMIM:214110); Zellweger syndrome (ORPHA:912, very frequent)
- SLCO1B1 (solute carrier organic anion transporter family member 1B1): Hereditary Hyperbilirubinemia (OMIM:237450); Rotor syndrome (ORPHA:3111, very frequent)
- MST1: Primary sclerosing cholangitis (ORPHA:171, occasional)
- GALT: classic galactosemia (OMIM:230400, 1/1); Classic galactosemia (ORPHA:79239, frequent)
- CALR: Budd-Chiari syndrome (ORPHA:131, occasional)
- SLC4A1: Hereditary spherocytosis (ORPHA:822, frequent); hereditary spherocytosis type 4 (OMIM:612653); Southeast Asian ovalocytosis (ORPHA:98868, frequent)
- ALG8: Isolated polycystic liver disease (ORPHA:2924, occasional)
- MPV17 (mitochondrial inner membrane protein MPV17): mitochondrial DNA depletion syndrome 6 (hepatocerebral type) (OMIM:256810, 23/35)
- POU1F1: pituitary hormone deficiency, combined, 1 (OMIM:613038)
- TSHR: Thyroid hypoplasia (ORPHA:95720, very frequent)
- ETFDH: multiple acyl-CoA dehydrogenase deficiency (OMIM:231680)
- CLDN1: Neonatal ichthyosis-sclerosing cholangitis syndrome (ORPHA:59303, very frequent); neonatal ichthyosis-sclerosing cholangitis syndrome (OMIM:607626, 4/4)
- F5: Budd-Chiari syndrome (ORPHA:131, occasional)
- LYN (LYN proto-oncogene, Src family tyrosine kinase): autoinflammatory disease, systemic, with vasculitis (OMIM:620376, 1/1)
- NPHP3: Renal-hepatic-pancreatic dysplasia (ORPHA:294415, occasional)
- PAX8: Thyroid hypoplasia (ORPHA:95720, very frequent); Thyroid ectopia (ORPHA:95712, very frequent)
- ATP11C (ATPase phospholipid transporting 11C (ATP11C blood group)): X-linked congenital hemolytic anemia (OMIM:301015, 1/1)
- GCLC: Glutamate-cysteine ligase deficiency (ORPHA:33574, occasional)
- LIPA: Cholesteryl ester storage disease (ORPHA:75234, occasional)
- PEX1: peroxisome biogenesis disorder 1A (Zellweger) (OMIM:214100, 1/1); Zellweger syndrome (ORPHA:912, very frequent)
- SLC25A13: Neonatal intrahepatic cholestasis due to citrin deficiency (ORPHA:247598, very frequent)
- AKR1D1: Congenital bile acid synthesis defect type 2 (ORPHA:79303, frequent); congenital bile acid synthesis defect 2 (OMIM:235555)
- SLC2A1: Stomatin-Deficient Cryohydrocytosis with Mental Retardation, Seizures, Cataracts, and Massive Hepatosplenomegaly (OMIM:608885, 1/1); Hereditary cryohydrocytosis with reduced stomatin (ORPHA:168577, frequent)
- DEF6: immunodeficiency 87 and autoimmunity (OMIM:619573, 1/3)
- SPTB: Hereditary spherocytosis (ORPHA:822, frequent); Hereditary elliptocytosis (ORPHA:288, occasional); hereditary spherocytosis type 2 (OMIM:616649, 2/2)
- CDIN1: congenital dyserythropoietic anemia type type 1B (OMIM:615631)
- NEK8: Renal-hepatic-pancreatic dysplasia (ORPHA:294415, occasional)
- LPL: familial lipoprotein lipase deficiency (OMIM:238600)
- MCCC1: 3-methylcrotonyl-CoA carboxylase 1 deficiency (OMIM:210200, 1/1)
- DHFR: constitutional megaloblastic anemia with severe neurologic disease (OMIM:613839)
- COG7: COG7-CDG (ORPHA:79333, frequent); COG7-congenital disorder of glycosylation (OMIM:608779, 2/2)
- FCGR3B: Neonatal alloimmune neutropenia (ORPHA:464370, occasional)
- POLG: mitochondrial DNA depletion syndrome 4a (OMIM:203700, 1/3)
- SEMA4D: Primary sclerosing cholangitis (ORPHA:171, occasional)
- IARS1 (isoleucyl-tRNA synthetase 1): growth retardation, intellectual developmental disorder, hypotonia, and hepatopathy (OMIM:617093, 1/1)
- SEC63: Isolated polycystic liver disease (ORPHA:2924, occasional)
- RNU6ATAC: Mendez-Johnson immunoneurologic syndrome (OMIM:621585, 1/1)
- PEX3: Zellweger syndrome (ORPHA:912, very frequent)
- ETFB: multiple acyl-CoA dehydrogenase deficiency (OMIM:231680)
- FLI1: Peripheral primitive neuroectodermal tumor (ORPHA:370348, occasional)
- PEX6: Zellweger syndrome (ORPHA:912, very frequent)
- TMEM63B: developmental and epileptic encephalopathy 118 (OMIM:621250, 1/1)
- RHAG: overhydrated hereditary stomatocytosis (OMIM:185000, 3/4); Rh deficiency syndrome (ORPHA:71275, occasional); Rh deficiency syndrome (OMIM:268150)
- RHD: Rh deficiency syndrome (ORPHA:71275, occasional)
- CDKN2A: Familial pancreatic carcinoma (ORPHA:1333, frequent)
- CPA1: Autosomal dominant hereditary chronic pancreatitis (ORPHA:676, occasional)
- LRP5 (LDL receptor related protein 5): Isolated polycystic liver disease (ORPHA:2924, occasional)
- MMACHC: Methylmalonic acidemia with homocystinuria, type cblC (ORPHA:79282, occasional)
- DPAGT1 (dolichyl-phosphate N-acetylglucosaminephosphotransferase 1): DPAGT1-congenital disorder of glycosylation (OMIM:608093, occasional)
- ANK1: Hereditary spherocytosis (ORPHA:822, frequent); hereditary spherocytosis type 1 (OMIM:182900, 12/14)
- CYP7B1: Congenital bile acid synthesis defect type 3 (ORPHA:79302, frequent); congenital bile acid synthesis defect 3 (OMIM:613812, 1/1)
- OCLN: pseudo-TORCH syndrome 1 (OMIM:251290)
- TRMU: acute infantile liver failure due to synthesis defect of mtDNA-encoded proteins (OMIM:613070, 13/13)
- SPIB: Primary biliary cholangitis (ORPHA:186, frequent)
- HNF1B: HNF1B-related autosomal dominant tubulointerstitial kidney disease (ORPHA:93111, occasional)
- NAA10: Ogden syndrome (OMIM:300855, 2/8)
- SMPD1 (sphingomyelin phosphodiesterase 1): Infantile neurovisceral acid sphingomyelinase deficiency (ORPHA:77292, occasional)
- ETFA: multiple acyl-CoA dehydrogenase deficiency (OMIM:231680)
- STX11: familial hemophagocytic lymphohistiocytosis 4 (OMIM:603552, 8/14); Familial hemophagocytic lymphohistiocytosis (ORPHA:540, occasional)
- PEX2 (peroxisomal biogenesis factor 2): peroxisome biogenesis disorder 5A (Zellweger) (OMIM:614866, 1/4); Zellweger syndrome (ORPHA:912, very frequent)
- NR1H4: Intrahepatic cholestasis of pregnancy (ORPHA:69665, very rare); cholestasis, progressive familial intrahepatic, 5 (OMIM:617049, 3/4)
- GPR35: Primary sclerosing cholangitis (ORPHA:171, occasional)
- IL12RB1: Primary biliary cholangitis (ORPHA:186, frequent)
- PKLR: pyruvate kinase deficiency of red cells (OMIM:266200, 1/1)
- NPC2: Niemann-Pick disease, type C2 (OMIM:607625, 5/8)
- LSM7: leukodystrophy and cerebellar atrophy (OMIM:621191, 1/1)
- HMGCL: 3-hydroxy-3-methylglutaric aciduria (ORPHA:20, occasional)
- ITPR3: immunodeficiency 133 (OMIM:621254, 1/1)
- PRF1 (perforin 1): familial hemophagocytic lymphohistiocytosis 2 (OMIM:603553, 19/21); Familial hemophagocytic lymphohistiocytosis (ORPHA:540, occasional)
- POLG2: mitochondrial DNA depletion syndrome 16 (hepatic type) (OMIM:618528, 1/1)
- UROS: congenital erythropoietic porphyria (OMIM:263700, 2/2)
- BRCA2: Cholangiocarcinoma (ORPHA:70567, very frequent); Familial pancreatic carcinoma (ORPHA:1333, frequent)
- KIF23 (kinesin family member 23): congenital dyserythropoietic anemia type 3 (OMIM:105600)
- ATP6AP2: congenital disorder of glycosylation, type IIr (OMIM:301045)
- PRKCSH (PRKCSH beta subunit of glucosidase II): Isolated polycystic liver disease (ORPHA:2924, occasional)
- TNPO3: Primary biliary cholangitis (ORPHA:186, frequent)
- SMAD4: Familial pancreatic carcinoma (ORPHA:1333, frequent)
- TBX19: congenital isolated adrenocorticotropic hormone deficiency (OMIM:201400)
- LRRC7: autosomal dominant intellectual developmental disorder 77 (OMIM:621415, 1/1)
- FOCAD: liver disease, severe congenital (OMIM:619991, 5/14)
- RINT1 (RAD50 interactor 1): infantile liver failure syndrome 3 (OMIM:618641)
- NKX2-5: Thyroid ectopia (ORPHA:95712, very frequent)
- SPINK1: Tropical pancreatitis (ORPHA:103918, occasional)
- TCP1: intellectual developmental disorder with polymicrogyria and seizures (OMIM:621021, 1/1)
- TPI1 (triosephosphate isomerase 1): triosephosphate isomerase deficiency (OMIM:615512)
- KCNN4: dehydrated hereditary stomatocytosis 2 (OMIM:616689)
- STXBP2: Familial hemophagocytic lymphohistiocytosis (ORPHA:540, occasional)
- UNC13D: Familial hemophagocytic lymphohistiocytosis (ORPHA:540, occasional)
- PALB2: Familial pancreatic carcinoma (ORPHA:1333, frequent)
- SCO2: cardioencephalomyopathy, fatal infantile, due to cytochrome c oxidase deficiency 1 (OMIM:604377, 1/1)
- PEX13: Zellweger syndrome (ORPHA:912, very frequent)
- SKIC3: trichohepatoenteric syndrome 1 (OMIM:222470)
- TULP3: hepatorenocardiac degenerative fibrosis (OMIM:619902)
- ABCB4: cholestasis, intrahepatic, of pregnancy, 3 (OMIM:614972, occasional); progressive familial intrahepatic cholestasis type 3 (OMIM:602347, 2/2); Intrahepatic cholestasis of pregnancy (ORPHA:69665, very rare); 1 more
- ABCB11: progressive familial intrahepatic cholestasis type 3 (OMIM:602347, 2/2); Intrahepatic cholestasis of pregnancy (ORPHA:69665, very rare); benign recurrent intrahepatic cholestasis type 2 (OMIM:605479)
- PRSS2: Autosomal dominant hereditary chronic pancreatitis (ORPHA:676, occasional)
- SERPINA1: Alpha-1-antitrypsin deficiency (ORPHA:60, frequent)
- DGUOK (deoxyguanosine kinase): mitochondrial DNA depletion syndrome 3 (hepatocerebral type) (OMIM:251880)
- SEC23B: congenital dyserythropoietic anemia type 2 (OMIM:224100)
- USP53: cholestasis, progressive familial intrahepatic, 7, with or without hearing loss (OMIM:619658)
- MMEL1: Primary biliary cholangitis (ORPHA:186, frequent)
- KYNU: encephalopathy due to hydroxykynureninuria (OMIM:236800, 1/1)
- LBR: Reynolds syndrome (ORPHA:779, occasional); Reynolds Syndrome (OMIM:613471)
- TFAM: mitochondrial DNA depletion syndrome 15 (hepatocerebral type) (OMIM:617156, 1/2)
- POU2AF1: Primary biliary cholangitis (ORPHA:186, frequent)
- CILK1: Cranioectodermal dysplasia 6 (OMIM:621337, 2/2)
- GALE: galactose epimerase deficiency (OMIM:230350, 1/1)
- MTR (5-methyltetrahydrofolate-homocysteine methyltransferase): methylcobalamin deficiency type cblG (OMIM:250940, 1/3)
- PKD2: polycystic kidney disease 2 (OMIM:613095, 1/1)
- SP110: Hepatic veno-occlusive disease-immunodeficiency syndrome (ORPHA:79124, occasional)
- PALLD: Familial pancreatic carcinoma (ORPHA:1333, frequent)
- SPTA1: Hereditary spherocytosis (ORPHA:822, frequent); Hereditary elliptocytosis (ORPHA:288, occasional)
- DZIP1L: Autosomal recessive polycystic kidney disease (ORPHA:731, occasional)
- KDM6B: neurodevelopmental disorder with coarse facies and mild distal skeletal abnormalities (OMIM:618505, 1/1)
- PSKH1: cholestasis, progressive familial intrahepatic, 13 (OMIM:620962, 2/2)
- KRAS: Familial pancreatic carcinoma (ORPHA:1333, frequent)
- ATP7B: Wilson disease (ORPHA:905, very frequent); Wilson disease (OMIM:277900, 4/5)
- KRT18 (keratin 18): cirrhosis, familial (OMIM:215600)
- PKHD1: Caroli disease (ORPHA:53035, frequent); Autosomal recessive polycystic kidney disease (ORPHA:731, occasional)
- RAB27A: Griscelli syndrome type 2 (ORPHA:79477, frequent)
- IL18BP (interleukin 18 binding protein): hepatitis, fulminant viral, susceptibility to (OMIM:618549, 1/1)
- ALG6: ALG6-CDG (ORPHA:79320, occasional)
- SLC26A4: Thyroid hypoplasia (ORPHA:95720, very frequent)
- VPS33B (VPS33B late endosome and lysosome associated): arthrogryposis, renal dysfunction, and cholestasis 1 (OMIM:208085, 62/62); Progressive Familial Intrahepatic Cholestasis 12 (OMIM:620010, 2/3)
- TNFSF15: Primary biliary cholangitis (ORPHA:186, frequent)
- PEX19: Zellweger syndrome (ORPHA:912, very frequent)
- PRKAR1A: Familial atrial myxoma (ORPHA:615, occasional)
- ATP7A: Occipital horn syndrome (ORPHA:198, frequent)
- G6PD: anemia, nonspherocytic hemolytic, due to G6PD deficiency (OMIM:300908, 1/1)
- CASK: anemia, nonspherocytic hemolytic, due to G6PD deficiency (OMIM:300908, 1/1)
- PIEZO1: dehydrated hereditary stomatocytosis with or without pseudohyperkalemia and/or perinatal edema (OMIM:194380, occasional)
- HK1: non-spherocytic hemolytic anemia due to hexokinase deficiency (OMIM:235700, 1/1)
- TP53: Familial pancreatic carcinoma (ORPHA:1333, frequent)
- RABL3: Familial pancreatic carcinoma (ORPHA:1333, frequent)
- TCF4: Primary sclerosing cholangitis (ORPHA:171, occasional)
- HTRA2: 3-methylglutaconic aciduria type 8 (OMIM:617248, 1/5)
- GPI (glucose-6-phosphate isomerase): Hemolytic anemia due to glucophosphate isomerase deficiency (ORPHA:712, frequent); hemolytic anemia due to glucophosphate isomerase deficiency (OMIM:613470)
- ATP8B1: progressive familial intrahepatic cholestasis type 3 (OMIM:602347, 2/2); Intrahepatic cholestasis of pregnancy (ORPHA:69665, very rare); progressive familial intrahepatic cholestasis type 1 (OMIM:211600, 33/33); 1 more
- ROS1: Cholangiocarcinoma (ORPHA:70567, very frequent)
- VIPAS39: arthrogryposis, renal dysfunction, and cholestasis 2 (OMIM:613404)
- COX4I2 (cytochrome c oxidase subunit 4I2): Exocrine Pancreatic Insufficiency, Dyserythropoietic Anemia, and Calvarial Hyperostosis (OMIM:612714, 1/5)
- EIF2AK3: Wolcott-Rallison syndrome (ORPHA:1667, occasional)
- ACADVL: Very long chain acyl-CoA dehydrogenase deficiency (ORPHA:26793, occasional)
- KIF12: cholestasis, progressive familial intrahepatic, 8 (OMIM:619662, 3/3)

Genes in whose patients this phenotype was looked for and not seen (1):
- SPINK5 (serine peptidase inhibitor Kazal type 5): Netherton syndrome (OMIM:256500, 0/1)

Further genes annotated to more specific terms (61):
ADAR, AMACR, ANKRD11, APC2, ARL13B, ATP6AP1, CDAN1, CTCF, CYP27A1, DUOX2, DUOXA2, FLNA, FOXE1, GALK1, GALM, GH1, GLI2, HESX1, HYOU1, IFIH1, IYD, JAG1, KLF1, KMT2D, KMT2E,
LHX3, LHX4, LSM11, NKX2-1, NOTCH3, NPC1, NSD1, OTX2, PARS2, PEPD, PPP2R5C, PROP1, PRPS1, RCC1, RNASEH2A, RNASEH2B, RNASEH2C, RNU4ATAC, RNU7-1, SAMHD1, SLC10A1, SLC16A2, SLC37A4, SLC44A1, SLC51B,
SLC5A5, SPOP, TG, TPO, TREX1, TRHR, TSHB, UNC45A, VMA22, WDR83OS, YARS1
